Gene list: TG(18:0/18:1(9Z)/18:3(9Z,12Z,15Z))
Species: Homo sapiens
Database: Harmonizome dataset HMDB Metabolites of Enzymes
Link: http://www.hmdb.ca/metabolites/HMDB44958
Set type: metabolite
Association: protein-metabolite associations by manual literature curation
Measurement: association by literature curation

Genes (34):
- APOA1 (apolipoprotein A1)
- APOA4 (apolipoprotein A4)
- APOA5 (apolipoprotein A5)
- APOB (apolipoprotein B)
- APOC3 (apolipoprotein C3)
- APOE (apolipoprotein E)
- CD36 (CD36 molecule (CD36 blood group))
- CEL (carboxyl ester lipase)
- CES1 (carboxylesterase 1)
- CETP (cholesteryl ester transfer protein)
- CPT1A (carnitine palmitoyltransferase 1A)
- CPT1B (carnitine palmitoyltransferase 1B)
- CPT2 (carnitine palmitoyltransferase 2)
- DGAT1 (diacylglycerol O-acyltransferase 1)
- DGAT2 (diacylglycerol O-acyltransferase 2)
- LIPA (lipase A, lysosomal acid type)
- LIPC (lipase C, hepatic type)
- LIPE (lipase E, hormone sensitive type)
- LIPF (lipase F, gastric type)
- LIPG (lipase G, endothelial type)
- LPL (lipoprotein lipase)
- MGLL (monoglyceride lipase)
- MOGAT1 (monoacylglycerol O-acyltransferase 1)
- MOGAT2 (monoacylglycerol O-acyltransferase 2)
- MOGAT3 (monoacylglycerol O-acyltransferase 3)
- MTTP (microsomal triglyceride transfer protein)
- P4HB (prolyl 4-hydroxylase subunit beta)
- PLB1 (phospholipase B1)
- PNLIP (pancreatic lipase)
- PNLIPRP1 (pancreatic lipase related protein 1)
- PNLIPRP2 (pancreatic lipase related protein 2 (gene/pseudogene))
- PNPLA3 (patatin like domain 3, 1-acylglycerol-3-phosphate O-acyltransferase)
- PNPLA4 (patatin like domain 4, phospholipase and triacylglycerol lipase)
- SLC27A1 (solute carrier family 27 member 1)
